acute myeloid leukemia
Drosophila melanogaster, Alliance of Genome Resources disease annotations

A myeloid leukemia that is characterized by the rapid growth of abnormal white blood cells that accumulate in the bone marrow and interfere with the production of normal blood cells.

Identifier: DOID:9119
Synonyms: acute myeloblastic leukaemia; acute myeloblastic leukemia; acute myeloblastic leukemias; Acute Myelocytic Leukemia; Acute Myelocytic Leukemias; acute myelogenous leukaemia
Parent terms: is a myeloid leukemia
Child terms with annotated genes: acute promyelocytic leukemia (13); acute erythroid leukemia (1); acute myelomonocytic leukemia (5); acute megakaryocytic leukemia (6); acute monocytic leukemia (1)
Evidence codes: IEA electronic annotation

Associated genes (98):
- Abl (Abl tyrosine kinase): implicated via orthology, IEA based on ABL1 (Hsa)
- Alh (Alhambra): implicated via orthology, IEA based on MLLT10 (Hsa)
- aop (anterior open): implicated via orthology, IEA based on ETV6 (Hsa)
- Asx (Additional sex combs): implicated via orthology, IEA based on Asxl1 (Mmu)
- B52 (B52): marker via orthology, IEA based on SRSF4 (Hsa)
- Brd7-9 (Bromodomain containing 7/9): marker via orthology, IEA based on BRD7 (Hsa) | implicated via orthology, IEA based on BRD7 (Hsa)
- btl (breathless): implicated via orthology, IEA based on FGFR1 (Hsa)
- Calr (Calreticulin): marker via orthology, IEA based on CALR (Hsa)
- Cbl (Cbl proto-oncogene): implicated via orthology, IEA based on CBL (Hsa)
- CG14882 (uncharacterized protein): implicated via orthology, IEA based on MTRR (Hsa)
- CG3294 (uncharacterized protein): implicated via orthology, IEA based on ZRSR2 (Hsa)
- CG3556 (uncharacterized protein): marker via orthology, IEA based on TCN2 (Hsa)
- CG3961 (uncharacterized protein): implicated via orthology, IEA based on ACSL6 (Hsa)
- CG5938 (uncharacterized protein): implicated via orthology, IEA based on CHIC2 (Hsa)
- CG7560 (uncharacterized protein): implicated via orthology, IEA based on MTHFR (Hsa)
- Cht10 (Chitinase 10): marker via orthology, IEA based on CHI3L1 (Hsa)
- Cht7 (Chitinase 7): marker via orthology, IEA based on CHI3L1 (Hsa)
- Cht9 (Chitinase 9): marker via orthology, IEA based on CHI3L1 (Hsa)
- CycA (Cyclin A): marker via orthology, IEA based on CCNA1 (Hsa)
- CycD (Cyclin D): marker via orthology, IEA based on CCND1 (Hsa)
- Cyp18a1 (Cytochrome P450 18a1): implicated via orthology, IEA based on CYP2D6 (Hsa); IEA based on CYP2B6 (Hsa), CYP2D6 (Hsa)
- Cyp303a1 (Cytochrome P450 303a1): implicated via orthology, IEA based on CYP2B6 (Hsa)
- Cyp305a1 (Cytochrome P450 305a1): implicated via orthology, IEA based on CYP2B6 (Hsa)
- dap (dacapo): implicated via orthology, IEA based on CDKN1B (Hsa)
- E(z) (Enhancer of zeste): implicated via orthology, IEA based on EZH2 (Hsa) | marker via orthology, IEA based on EZH2 (Hsa)
- Egfr (Epidermal growth factor receptor): implicated via orthology, IEA based on ERBB3 (Hsa)
- EndoA (Endophilin A): implicated via orthology, IEA based on SH3GL1 (Hsa)
- enok (enoki mushroom): implicated via orthology, IEA based on KAT6A (Hsa)
- Ercc1 (Ercc1): implicated via orthology, IEA based on ERCC1 (Hsa)
- Ets65A (Ets at 65A): implicated via orthology, IEA based on ERG (Hsa)
- Fadd (Fas-associated death domain): marker via orthology, IEA based on FADD (Hsa)
- fal (falten): implicated via orthology, IEA based on SAMHD1 (Hsa)
- Fit1 (Fermitin 1): marker via orthology, IEA based on FERMT2 (Hsa), FERMT3 (Hsa)
- Fit2 (Fermitin 2): marker via orthology, IEA based on FERMT2 (Hsa), FERMT3 (Hsa)
- GATAd (GATAd): marker via orthology, IEA based on GATA1 (Hsa)
- Gpxl (Glutathione peroxidase-like): implicated via orthology, IEA based on GPX1 (Hsa)
- grn (grain): marker via orthology, IEA based on GATA2 (Hsa) | implicated via orthology, IEA based on GATA2 (Hsa)
- GstT1 (Glutathione S transferase T1): implicated via orthology, IEA based on GSTT1 (Hsa)
- GstT2 (Glutathione S transferase T2): implicated via orthology, IEA based on GSTT1 (Hsa)
- GstT3 (Glutathione S transferase T3): implicated via orthology, IEA based on GSTT1 (Hsa)
- GstT4 (Glutathione S transferase T4): implicated via orthology, IEA based on GSTT1 (Hsa)
- Ho (Heme oxygenase): marker via orthology, IEA based on Hmox1 (Rno)
- hop (hopscotch): implicated via orthology, IEA based on JAK2 (Hsa)
- htk (hat-trick): implicated via orthology, IEA based on Arid4a (Mmu)
- htl (heartless): implicated via orthology, IEA based on FGFR1 (Hsa)
- Idgf1 (Imaginal disc growth factor 1): marker via orthology, IEA based on CHI3L1 (Hsa)
- Idgf2 (Imaginal disc growth factor 2): marker via orthology, IEA based on CHI3L1 (Hsa)
- Idgf3 (Imaginal disc growth factor 3): marker via orthology, IEA based on CHI3L1 (Hsa)
- Idgf4 (Imaginal disc growth factor 4): marker via orthology, IEA based on CHI3L1 (Hsa)
- Idgf5 (Imaginal disc growth factor 5): marker via orthology, IEA based on CHI3L1 (Hsa)
- Idgf6 (Imaginal disc growth factor 6): marker via orthology, IEA based on CHI3L1 (Hsa)
- Idh (Isocitrate dehydrogenase): implicated via orthology, IEA based on IDH1 (Hsa)
- if (inflated): implicated via orthology, IEA based on ITGAV (Hsa)
- Jheh1 (Juvenile hormone epoxide hydrolase 1): implicated via orthology, IEA based on EPHX1 (Hsa)
- Jheh2 (Juvenile hormone epoxide hydrolase 2): implicated via orthology, IEA based on EPHX1 (Hsa)
- Jheh3 (Juvenile hormone epoxide hydrolase 3): implicated via orthology, IEA based on EPHX1 (Hsa)
- lap (like-AP180): implicated via orthology, IEA based on PICALM (Hsa)
- lz (lozenge): implicated via orthology, IEA based on RUNX1 (Hsa)
- mr (morula): marker via orthology, IEA based on ANAPC2 (Hsa)
- MRP (Multidrug-Resistance like Protein 1): marker via orthology, IEA based on ABCC3 (Hsa)
- Myb (Myb oncogene-like): implicated via orthology, IEA based on Mybl2 (Mmu)
- mys (myospheroid): implicated via orthology, IEA based on ITGB3 (Hsa)
- nej (nejire): implicated via orthology, IEA based on CREBBP (Hsa), Crebbp (Mmu)
- Nf1 (Neurofibromin 1): marker via orthology, IEA based on NF1 (Hsa) | implicated via orthology, IEA based on NF1 (Hsa)
- Nlp (Nucleoplasmin): implicated via orthology, IEA based on Npm1 (Mmu)
- Nos (Nitric oxide synthase): implicated via orthology, IEA based on NOS3 (Hsa)
- Nph (Nucleophosmin): implicated via orthology, IEA based on NPM1 (Hsa); IEA based on NPM1 (Hsa), Npm1 (Mmu)
- NSD (Nuclear receptor binding SET domain protein): implicated via orthology, IEA based on NSD1 (Hsa)
- Nup214 (Nucleoporin 214kD): implicated via orthology, IEA based on NUP214 (Hsa)
- Nup98-96 (Nucleoporin 98-96kD): implicated via orthology, IEA based on NUP145 (Sce)
- p53 (p53): implicated via orthology, IEA based on TP53 (Hsa)
- Pgi (Phosphoglucose isomerase): marker via orthology, IEA based on GPI (Hsa)
- phtm (phantom): implicated via orthology, IEA based on CYP2B6 (Hsa)
- Plc21C (Phospholipase C at 21C): marker via orthology, IEA based on PLCB1 (Hsa)
- Prp8 (pre-mRNA processing factor 8): implicated via orthology, IEA based on PRP8 (Sce)
- Psc (Posterior sex combs): implicated via orthology, IEA based on BMI1 (Hsa)
- Pvr (PDGF- and VEGF-receptor related): implicated via orthology, IEA based on FLT3 (Hsa), KIT (Hsa); IEA based on FLT3 (Hsa) | marker via orthology, IEA based on FLT3 (Hsa)
- Ras85D (Ras oncogene at 85D): implicated via orthology, IEA based on KRAS (Hsa), Kras (Mmu), NRAS (Hsa); IEA based on NRAS (Hsa)
- RunxA (Runt related A): implicated via orthology, IEA based on RUNX1 (Hsa)
- RunxB (Runt related B): implicated via orthology, IEA based on RUNX1 (Hsa)
- salm (spalt major): implicated via orthology, IEA based on SALL4 (Hsa)
- salr (spalt-related): implicated via orthology, IEA based on SALL4 (Hsa)
- SC35 (SR family splicing factor SC35): implicated via orthology, IEA based on SRSF2 (Hsa)
- sens-2 (senseless-2): implicated via orthology, IEA based on GFI1 (Hsa) | marker via orthology, IEA based on GFI1B (Hsa)
- Sf3b1 (Splicing factor 3b subunit 1): implicated via orthology, IEA based on HSH155 (Sce)
- slbo (slow border cells): implicated via orthology, IEA based on CEBPA (Hsa), Cebpa (Mmu)
- Sod2 (Superoxide dismutase 2 (Mn)): marker via orthology, IEA based on SOD2 (Hsa) | implicated via orthology, IEA based on SOD2 (Hsa)
- spo (spook): implicated via orthology, IEA based on CYP1A1 (Hsa)
- spok (spookier): implicated via orthology, IEA based on CYP1A1 (Hsa)
- srp (serpent): marker via orthology, IEA based on GATA1 (Hsa)
- tai (taiman): implicated via orthology, IEA based on NCOA2 (Hsa)
- Tet (Ten-Eleven Translocation (TET) family protein): implicated via orthology, IEA based on TET2 (Hsa), Tet2 (Mmu) | marker via orthology, IEA based on TET2 (Hsa)
- Tet2: implicated, CEA (P{UAS-mTet2.R1261C.FLAG}unspecified) PMID:36989121
- Top2 (Topoisomerase 2): implicated via orthology, IEA based on TOP2 (Sce)
- trx (trithorax): implicated via orthology, IEA based on KMT2A (Hsa), Kmt2a (Mmu)
- Ts (Thymidylate synthase): implicated via orthology, IEA based on TYMS (Hsa)
- Xpd (Xeroderma pigmentosum D): implicated via orthology, IEA based on ERCC2 (Hsa)
- Zyx (Zyxin): implicated via orthology, IEA based on LPP (Hsa)

Further genes annotated to more specific terms (14):
- achi (achintya)
- Bgb (Big brother)
- Bro (Brother)
- bur (burgundy)
- CG4820 (uncharacterized protein)
- Fas2 (Fasciclin 2)
- Graf (GTPase regulator associated with FAK)
- hth (homothorax)
- mei-P26 (meiotic P26)
- Mrtf (Myocardin-related transcription factor)
- Myc (Myc)
- pira (pirate)
- velo (veloren)
- vis (vismay)
